GO term: mating-type factor pheromone receptor activity
Species: Schizosaccharomyces pombe
Database: Gene Ontology annotations
Description: Combining with a mating-type factor pheromone to initiate a change in cell activity.
Identifier: GO:0004932
Parent terms: is a G protein-coupled peptide receptor activity; is a pheromone receptor activity
Child terms with annotated genes: mating-type M-factor pheromone receptor activity (1); mating-type P-factor pheromone receptor activity (1)
Aspect: molecular function
Evidence codes: IBA biological aspect of ancestor; IEA electronic annotation

Genes annotated directly (2):
- map3 (pheromone M-factor receptor Map3): enables, IEA; IBA
- mam2 (pheromone p-factor receptor Mam2): enables, IEA; IBA
